# ABCA transporters in lipid homeostasis

Organism: Homo sapiens
Source: Harmonizome dataset Reactome Pathways 2014
Set type: pathway

Genes (17):
- ABCA12 (ATP binding cassette subfamily A member 12)
- ABCG5 (ATP binding cassette subfamily G member 5)
- ABCA9 (ATP binding cassette subfamily A member 9)
- ABCG4 (ATP binding cassette subfamily G member 4)
- ABCA6 (ATP binding cassette subfamily A member 6)
- APOA1 (apolipoprotein A1)
- ABCG8 (ATP binding cassette subfamily G member 8)
- ABCA7 (ATP binding cassette subfamily A member 7)
- ABCA2 (ATP binding cassette subfamily A member 2)
- ABCD1 (ATP binding cassette subfamily D member 1)
- ABCD3 (ATP binding cassette subfamily D member 3)
- ABCA3 (ATP binding cassette subfamily A member 3)
- ABCA10 (ATP binding cassette subfamily A member 10)
- ABCG1 (ATP binding cassette subfamily G member 1)
- PEX19 (peroxisomal biogenesis factor 19)
- PEX3 (peroxisomal biogenesis factor 3)
- ABCD2 (ATP binding cassette subfamily D member 2)
